microRNA set: RNA polymerase core enzyme binding (GO:0043175)
Species: Mus musculus
Database: miEAA, GO Annotations indirect mature

microRNAs (1):
mmu-miR-425-5p
